Compounds and their targets, Probes & Drugs
Organism: Homo sapiens
Each line gives the genes, then the name.

HTT (biochemical pActivity 4.75); AMPC (biochemical pActivity 5.5); LMNA (biochemical pActivity 4.85) -> PD242021
HTT (biochemical pActivity 4.75); IDO1 (biochemical pActivity 6.4; cellular pActivity 5.96) -> RRD-251
HTT (biochemical pActivity 4.76) -> SMER18
HTT (biochemical pActivity 4.8) -> CL-403016
HTT (biochemical pActivity 4.8); LAP (biochemical pActivity 4.32); LMNA (biochemical pActivity 4.7) -> PD242241
HTT (biochemical pActivity 4.85); LMNA (biochemical pActivity 4.5); ALOX15 (biochemical pActivity 4.4) -> WAY-627237
HTT (biochemical pActivity 4.9) -> ML028 Analog
HTT (biochemical pActivity 4.9) -> WAY-314592
HTT (biochemical pActivity 4.9); AMPC (biochemical pActivity 6.15) -> PD241739
HTT (biochemical pActivity 4.9); LEF (biochemical pActivity 5.3); HPGD (biochemical pActivity 4.6) -> WAY-628972
HTT (biochemical pActivity 4.9); LMNA (biochemical pActivity 4.8) -> WAY-299998
HTT (biochemical pActivity 4.9); MAPK1 (biochemical pActivity 4.7); RORC (biochemical pActivity 5.18) -> PD230565
HTT (biochemical pActivity 4.9); TSHR (biochemical pActivity 5.2); MAPT (biochemical pActivity 5.05) -> PD233387
HTT (biochemical pActivity 4.92) -> PD229142
HTT (biochemical pActivity 4.95) -> WAY-637081
HTT (biochemical pActivity 4.95) -> PD227100
HTT (biochemical pActivity 4.95) -> N4-benzyl-5-nitropyrimidine-4,6-diamine
HTT (biochemical pActivity 4.95); AMPC (biochemical pActivity 4.7); ALDH1A1 (biochemical pActivity 4.9) -> WAY-275312
HTT (biochemical pActivity 4.95); AMPC (biochemical pActivity 5.05) -> MMV666009
HTT (biochemical pActivity 4.95); AMPC (biochemical pActivity 6.2); MAPK1 (biochemical pActivity 4.5) -> GI-555736
HTT (biochemical pActivity 4.95); GLA (biochemical pActivity 6.7) -> PD226391
HTT (biochemical pActivity 4.95); LMNA (biochemical pActivity 4.95); AMPC (biochemical pActivity 5.9) -> WAY-273437
HTT (biochemical pActivity 5.0); MCOLN3 (cellular pActivity 6.0) -> ML268
HTT (biochemical pActivity 5.0); NPSR1 (biochemical pActivity 4.9); HIF1A (biochemical pActivity 5.4) -> PD226830
HTT (biochemical pActivity 5.05) -> WAY-388431
HTT (biochemical pActivity 5.05); AMPC (biochemical pActivity 4.0) -> WAY-628663
HTT (biochemical pActivity 5.1); ALDH1A1 (biochemical pActivity 4.4); PKM (biochemical pActivity 4.85) -> WAY-269303
HTT (biochemical pActivity 5.1); AMPC (biochemical pActivity 5.15) -> AZSMO-23
HTT (biochemical pActivity 5.15); ALDH1A1 (biochemical pActivity 4.6) -> WAY-327449
HTT (biochemical pActivity 5.15); LMNA (biochemical pActivity 5.3) -> PD229123
HTT (biochemical pActivity 5.15); RORC (biochemical pActivity 5.05) -> LAURYL ISOQUINOLINIUM
HTT (biochemical pActivity 5.2); FTL (biochemical pActivity 4.5) -> WAY-238682
HTT (biochemical pActivity 5.2); MAPT (biochemical pActivity 4.7); LMNA (biochemical pActivity 8.05) -> PD226768
HTT (biochemical pActivity 5.25) -> WAY-381875
HTT (biochemical pActivity 5.25) -> WAY-388456
HTT (biochemical pActivity 5.25) -> GI-559779
HTT (biochemical pActivity 5.25) -> PD226505
HTT (biochemical pActivity 5.25) -> PD228908
HTT (biochemical pActivity 5.25); ALDH1A1 (biochemical pActivity 4.65); KMT2A (biochemical pActivity 4.25) -> WAY-298691
HTT (biochemical pActivity 5.25); IMPA1 (biochemical pActivity 7.7) -> PD229237
